# unc-86 (Transcription factor unc-86)

Organism: Caenorhabditis elegans
Source: GTRD 18.06
Method: at least one ChIP-seq meta-cluster of the factor in the promoter, -1000 to +100 bp from the transcription start site

Bound genes (1477):
C01C4.5 21ur-3824 acy-1 set-4 F57F5.t1 F21F12.2 C09H10.11 21ur-13356 cyc-2.1 cdk-9 btf-1 ttc-7 mrpl-17 W03G11.t1 F10E9.5 npp-8 asg-2 spcs-2 ZC443.8 T28D9.1 cnnm-2 lin-53 atf-6 act-1 F40F9.15
D1046.11 Y73B6BL.29 ndua-2 eif-3.B wve-1 Y111B2A.25 Y75B8A.31 famh-136 C08D8.3 eef-1A.1 T13C5.6 pfd-1 lst-6 glr-6 21ur-1581 F36A2.9 cox-5B lpd-7 din-1 fld-1 T28B11.17 W03F8.4 ajm-1 C14A11.9 F44E5.14
unc-26 mig-38 nhr-47 C15C6.5 B0205.9 mir-54 T26A8.6 F02D10.12 nol-58 mdt-26 F17H10.8 Y41D4A.4 21ur-2519 adr-1 cdc-48.1 szy-20 unc-40 W06H8.17 C53C7.t1 rsf-1 21ur-13046 bli-6 ani-1 tag-280 uri-1
T04C10.8 Y71G12B.30 akap-17A C36A4.12 rab-3 W09G10.t1 enpl-1 ppk-3 otub-1 rpl-12 dad-1 C16H3.t1 21ur-11529 mai-2 F53H4.6 F26E4.16 21ur-409 T22C1.1 Y94H6A.3 eat-6 F32D8.5 mcm-10 K07C10.2 F57G12.1 21ur-3019
ast-1 F44E7.9 par-2 C16D9.11 daf-3 sel-10 21ur-14492 ZK994.7 R11.t3 mdt-19 W02D9.2 T19C3.11 Y71G12B.37 K06A4.t1 cpt-2 K08F11.7 W02H5.17 hsr-9 F54F2.13 ptl-1 atad-3 W08E12.7 ipla-6 tofu-1 F59C6.18
eif-3.E F44E5.5 his-24 rsp-5 tres-1 Y43F8C.22 C50E3.5 C33B4.5 21ur-15640 cyn-10 F47F6.15 F54E7.10 F09E5.3 F37F2.2 C23G10.7 R106.8 rpb-11 nmat-2 nhr-64 nhl-2 C01B10.48 his-68 K07C10.6 unc-80 B0507.13
Y54G2A.26 dot-1.1 cept-2 T04C12.24 eef-2 gpap-1 C01A2.1 cup-14 sup-6 ZK484.10 21ur-7899 F37A4.10 Y39B6A.t9 pcn-1 pde-12 nduc-2 aip-1 dpm-3 T24B8.22 F47F2.1 R07E5.16 lin-35 C28G1.9 tbc-18 F46G11.t1
cct-7 nep-26 C34C12.8 Y62F5A.12 ngat-1 F40F11.5 B0511.17 K08E7.t1 jtr-1 syf-2 atp-1 rsa-2 camt-1 agt-2 simr-1 F59C12.9 M117.11 mig-5 F09E5.9 abtm-1 cav-1 ntl-11 C36E6.2 tasp-1 rpr-1
Y17G7B.25 cls-2 C27C12.4 Y57G11C.22 K01G5.10 C26C6.12 W09C5.1 glb-18 fipr-17 H41C03.3 H36N01.1 spe-48 K02A4.11 M02F4.t1 W06H8.6 C02B4.t2 F02E9.5 M01H9.4 kin-29 rte-1 C24G6.12 hsp-110 C04E7.t1 mrpr-1 uggt-1
mtx-1 21ur-15024 F31D4.2 hach-1 21ur-7330 F59F5.9 sym-3 Y38A10A.8 F55A11.1 F59C12.10 ubql-1 F44E5.16 efl-1 rpl-5 F55C10.8 larp-5 T06E8.4 K11H12.13 K09A11.t1 mrpl-45 mif-4 C45G9.11 trap-3 C05B10.19 C51F7.3
vha-12 F08G2.5 F54D5.18 T27E9.2 F28C10.3 T04C10.7 F57G12.6 sluh-7 ZK994.t2 Y41C4A.11 malt-1 ntl-2.1 C34C12.2 set-26 F29G9.10 lin-54 F02C12.3 W05B2.8 hpo-29 mrpl-40 21ur-8870 W09B6.4 vbh-1 T07F10.3 Y38F2AR.16
snr-6 C08F8.9 sec-3 C07H6.2 R107.5 ddx-17 snr-4 F32A11.1 fib-1 rsp-2 pdhk-2 Y38E10A.t1 smo-1 cogc-2 fbxa-90 ech-2 ZC477.3 lin-23 C17H12.2 W05H12.4 haf-3 lrpr-1 kbp-4 C54E4.10 npr-23
F29C4.12 21ur-3647 Y24D9A.9 T22A3.11 mekk-3 21ur-4138 R151.12 set-16 T11F1.10 hrpk-1 rbc-2 Y74C9A.6 E04F6.6 W01D2.3 Y37A1B.337 C27D6.14 sre-23 dnsn-1 vha-8 21ur-7094 cul-4 T10B10.4 rps-26 lin-28 rpl-9
F54C4.4 Y43F8B.2 C37A2.8 21ur-14806 C36E8.11 C33A12.4 pola-1 Y17G7B.18 F46H5.3 Y39A1A.21 eef-1G Y24D9A.10 K08B12.6 mics-1 21ur-10481 F15G9.8 F59C12.t3 unc-76 F55C7.2 gcy-33 hst-6 dnj-19 T24H10.1 M03C11.3 hsp-90
puf-9 VC5.2 srpr-2.2 unc-18 tag-124 F08F8.10 thoc-5 C54C6.9 ekl-4 Y67D8C.16 C06G1.t1 21ur-8835 cfim-1 ceh-39 W04D2.7 21ur-9015 W06H8.16 pas-4 21ur-10710 21ur-3838 lmtr-3 Y39A1A.28 K11H12.t1 F45E4.15 cla-1
R04D3.t2 rps-24 dnj-14 H20J18.2 cpn-3 syx-5 piit-1 csn-1 K05C4.7 htz-1 tag-281 ttll-4 phf-14 icd-2 tba-2 gob-1 F31B12.3 F32B5.9 M163.20 F54C9.12 R151.11 gly-5 T12A7.2 snrp-40.1 erh-1
Y37E3.29 ZK593.14 unc-16 D2021.6 hmg-6 T10B5.13 sws-1 cap-2 F47E1.t1 B0393.12 hpr-17 mrpl-49 mrpl-28 K04G7.1 lin-7 W03C9.9 K10D2.5 rgef-1 kcnl-2 C01G10.7 rps-15A ZK593.13 rpb-3 pafo-1 pcrg-1
sas-4 mir-55 sym-4 Y37A1B.330 Y38A10A.10 ndx-6 vps-32.1 F22F7.7 dnj-13 clec-104 ZK484.9 sqd-1 rps-4 linc-73 F35A5.8 F44E2.9 madf-9 T02E1.9 mif-3 F47D12.9 C16B8.t3 W01G7.4 daf-4 sls-2.8 T28D9.11
D2021.5 hat-1 F38E11.9 Y71G12B.44 rpl-36A mgrn-1 sti-1 cct-8 hmgs-1 C47E8.4 F52D10.7 mans-3 21ur-14704 cest-5.1 W03C9.5 Y49F6B.8 rme-4 C45B11.9 btb-14 T28D6.13 ced-9 linc-2 zwl-1 spgt-1 romo-1
rpl-11.2 F10E9.4 Y53F4B.47 F31F7.5 nduv-3 C27H6.5 F59C6.19 let-607 unc-115 daf-15 21ur-12242 eif-3.I pqbp-1.2 21ur-5629 F56B3.11 akap-1 Y54G11A.17 21ur-847 glo-4 pak-2 cebp-1 his-60 21ur-7304 F09E5.18 F59A6.11
F57B10.17 sas-5 R06C1.4 B0365.10 T04C12.18 uncp-18 F40F9.14 F58G1.11 mlcd-1 M02F4.t2 clpp-1 T23F6.3 chaf-2 dbt-1 dli-1 rga-8 cyn-1 F49H12.10 npp-18 F41D9.t3 snx-13 F30F8.5 21ur-4621 F38A5.2 W07G4.12
cpz-1 F17C11.15 ruvb-2 F17C8.10 phb-2 tmem-107 K02F2.5 Y25C1A.8 F19C6.2 vps-60 M7.8 supr-1 aha-1 hsp-16.41 K02A11.9 rbm-39 C34E10.10 ifet-1 egg-5 C25A1.15 Y41C4A.9 C55A6.10 ced-5 ech-5 linc-91
Y53C12B.1 21ur-1261 pifk-1A pghm-1 F40B5.2 Y95B8A.6 cct-1 tos-1 sip-1 tim-1 T04C10.9 T28B11.18 smrd-1 snap-1 F13A7.14 akt-2 ins-39 mrck-1 W01H2.11 F26E4.14 C28A5.7 Y38F2AR.14 hrpu-1 mir-8209 Y34D9A.8
thoc-7 rpl-6 Y34B4A.15 C24H12.4 C25D7.18 spc-1 rab-14 Y54G11A.2 ile-2 ZC21.10 nol-56 B0546.4 21ur-2188 mes-2 his-3 R04D3.t3 nhr-48 T28D9.13 C33A12.3 ndub-8 F46G11.t2 rpl-41.2 F57B1.5 K07C5.11 rsl-24D1
C06A1.9 F36H1.17 E02H1.1 21ur-7541 abcf-2 ruvb-1 hsp-16.2 rpl-7A dhhc-4 rbm-25 clh-5 Y75B8A.19 sls-2.4 reps-1 cox-14 imp-2 vpr-1 ift-43 mir-8186.2 Y50D4A.4 Y46E12BL.2 phm-2 C24G6.10 spas-1 Y41D4B.4
wee-1.3 rsr-1 eat-16 top-2 WBGene00195249 snr-3 F49H12.3 nra-2 sly-1 pbrm-1 phip-1 pash-1 Y82E9BR.27 ahsa-1 W01D2.7 dpy-23 K12H4.5 enu-3.1 F56G4.6 lin-66 C03A3.2 rps-20 maa-1 21ur-4553 lntl-1
rbr-2 seip-1 Y97E10AR.1 T26G10.1 rps-12 tag-322 prp-19 sulp-1 cox-5A WBGene00017915 rrf-2 C16C10.4 ain-1 D1046.t1 21ur-5389 pri-2 Y17G9B.5 Y75B8A.23 pde-4 idhg-1 K06A4.13 C45G9.2 tsr-2 hxk-2 F09A5.11
mir-56 fbxb-58 21ur-3995 mir-354 21ur-15670 F55G7.t2 jnk-1 rpn-2 W06B11.7 mnk-1 21ur-12773 21ur-9063 F56A8.10 slc-36.4 Y41E3.7 W04D2.14 cmtr-1 hrpa-1 ippk-1 col-71 mcm-2 dnj-12 Y37E3.20 ndus-8 mdt-22
21ur-8143 F25D1.11 drap-1 brc-1 ddp-1 Y71F9AL.21 daf-19 C14F11.14 scc-2 let-630 rbg-3 21ur-14743 C16B8.t2 myrf-1 wshc-4 cdc-6 smc-5 F29A7.4 klp-11 F01G4.6 F23C8.13 srh-16 F09C8.2 F09E5.11 usp-4
trm-2A F38E11.10 K11H12.12 Y37A1B.332 jkk-1 T25C12.7 spd-5 F13D11.9 pcf-11 F35H8.t1 ekl-6 Y39B6A.43 ska-3 Y49E10.16 klp-18 Y82E9BR.3 sec-61.B F13C5.1 ptrn-1 21ur-10732 H36N01.4 C08F1.8 swsn-3 spk-1 C51F7.4
R04B3.t2 sta-1 K07C5.3 mrps-17 crt-1 jmjd-4 alg-5 F54E7.11 mdt-18 C34G6.13 M01H9.6 ZK643.9 lgg-1 hrpf-2 mtcu-2 epg-8 R13A5.16 otub-2 lmp-1 cox-10 F47E1.13 eif-2Bbeta cab-1 pmlr-1 C04A11.t1
F46B6.15 num-1 T28D6.10 Y38E10A.24 F33A8.11 F54C9.16 mrps-16 C04G6.12 tomm-20 W03F9.1 M01H9.9 C18A11.13 F13G3.10 ZC190.14 nkb-3 B0035.3 rpl-35 F12F6.14 knl-3 rsp-6 cyn-3 pinn-1 ubc-6 gmps-1 21ur-12279
C34B7.1 rcor-1 F59C6.15 cox-4 eelo-2 E01B7.2 K08B12.7 asb-2 K10B3.5 C15C6.t1 Y39G8B.2 gtsf-1 W02H5.11 C32D5.11 W03H9.2 plp-2 rpl-23A.2 rde-8 W04D2.4 F54D5.22 hsp-3 sqv-3 tbc-14 T28D6.15 F53C3.6
zfp-3 rbg-1 mir-5549 cbp-1 acin-1 C14B9.14 Y105C5A.1268 rde-4 ufd-3 F32D8.14 intk-1 met-1 Y32B12B.4 F57G12.3 C05D2.13 rpl-18A F54D5.9 R12E2.13 F12F6.13 T26H10.8 T10B10.11 F29C4.t1 21ur-6942 F52D10.12 aps-1
tin-9.2 cyn-4 D2092.13 Y75B8A.18 C14B9.t1 21ur-944 Y41E3.459 ztf-7 mec-3 rab-18 K11H12.8 syd-2 his-67 F25B4.4 attf-2 bag-1 Y51H7C.7 Y47H9C.8 azin-1 his-62 W02H5.2 mrpl-12 clsp-1 F26F4.14 rpsa-1
T03G6.t1 sec-61.G F35H8.10 dnj-11 21ur-8961 LLC1.120 ash-2 rund-1 T10E9.8 21ur-13550 21ur-8889 acs-19 21ur-15160 linc-126 F44E7.4 C35D10.19 ceh-38 C24A8.7 linc-92 mog-4 smr-1 cpsf-1 rpn-11 F46G11.19 cdc-73
dnj-29 R01H5.2 eel-1 F22D6.14 21ur-12264 T21B4.18 21ur-844 Y116A8C.9 suco-1 pqn-70 rpl-3 F47G4.13 T01B10.10 mdh-2 F19F10.11 21ur-9904 C24A8.10 plrg-1 rheb-1 21ur-15210 F31F7.6 eef-1A.2 F13D11.13 unc-85 W01D2.9
C27F2.9 F08G12.3 M163.14 nuo-1 F58D5.5 syf-3 ddx-15 mcm-4 F55A11.10 wdr-46 cnk-1 K11D2.4 emb-1 mrps-7 unc-36 metl-1 fbxl-2 B0432.10 cmk-1 rpl-29 fbxb-85 sdha-1 npp-6 T02E1.2 21ur-12119
cct-6 anr-38 lias-1 C55A6.1 F19C6.11 W09D6.t1 AH9.7 C27H5.9 W04C9.4 F13H8.2 K07D4.2 mdt-1.2 F56D12.10 D2096.14 21ur-4186 rpa-2 Y59E1B.t2 larp-1 ZK970.11 sor-3 col-72 ints-5 T01B10.9 dna-2 R11.t2
wshc-2 tag-340 sms-2 21ur-14027 cids-2 F37A8.5 B0523.6 F09G2.2 21ur-6245 spr-1 Y87G2A.1 pdtf-1 cccp-1 21ur-4225 21ur-12827 C18E9.5 Y82E9BR.t1 atx-2 Y57G11C.5 fubl-2 Y37B11A.3 Y55F3AR.2 21ur-967 T22A3.t1 polh-1
sec-24.1 F44E5.4 vps-25 rps-15 ubxn-2 bath-42 F55A11.13 rpl-15 W06H8.5 21ur-7825 serp-1.1 T28B11.1 Y37A1B.336 F25H2.15 Y77E11A.7 pqn-51 M163.19 nduf-11 Y39E4B.6 ppm-1.A anr-20 glit-1 mob-3 rab-5 C15C6.3
21ur-14646 hil-7 F15G9.t1 F47F6.13 E02D9.1 ska-1 C08D8.6 ears-2 ego-2 vps-51 npp-14 F08G2.13 21ur-13751 VF15C11L.2 K02A4.3 popl-1 F47G4.9 M163.11 nhr-255 F44E7.17 C30E1.9 sup-5 21ur-592 his-32 B0524.6
meic-1 C01B10.9 C09H10.13 dnj-9 eif-2Bgamma 21ur-12859 czw-1 F13C5.2 R04E5.9 pabp-2 T10E9.2 21ur-10547 mrpl-58 Y105C5A.1272 rps-3A T26C11.10 iff-2 mec-6 21ur-1645 C16H3.6 pdi-3 patr-1 M01H9.3 rbd-1 act-2
C02F12.t1 ric-3 T28B8.1 T27D1.4 ZC506.1 mir-51 atp-5 exos-4.1 ZK563.t1 F54C9.17 C04C11.8 linc-78 copz-1 cox-6B VF15C11L.1 Y48A6B.3 smu-2 gmeb-1 hst-2 hpo-9 21ur-2361 snr-1 linc-27 sld-2 Y37A1B.331
F09G2.14 smy-2 C18D11.3 C06A5.3 21ur-13817 C07H6.9 rpl-28 C30A5.15 Y87G2A.18 21ur-12200 wapl-1 spds-1 W09C5.12 rpl-38 sec-15 Y59E1B.5 mut-15 sco-1 C17H12.31 C28G1.t1 hid-1 rpn-3 Y43B11AR.7 gmn-1 rpt-2
eor-2 R11.t1 21ur-1867 Y49F6B.2 F33C8.9 T21B4.t1 Y82E9BR.30 algn-5 F10E9.11 F54C9.14 fust-1 rps-28 21ur-9318 F10E9.7 T10B5.3 chd-7 rps-23 F48G7.4 his-4 21ur-10927 par-5 nrde-2 hsp-60 cogc-4 isy-1
K05C4.2 C16H3.3 C15F1.15 21ur-14312 wbp-4 ric-19 vig-1 21ur-15093 nurf-1 21ur-6510 F20D12.12 ZK20.8 F57A10.2 B0393.10 ssup-72 C08F8.13 vha-1 hcp-6 C10F3.15 tif-1A ZK20.9 manf-1 21ur-11187 ppk-1 mir-52
C26B2.7 21ur-8662 mvk-1 Y22D7AL.10 F22F1.t7 F19C6.9 ccz-1 F44E2.8 ctf-4 Y71H2AM.20 crh-2 mec-10 elb-1 K08F11.6 ZK563.8 F33C8.7 21ur-14858 F36A2.7 T06D8.17 linc-166 tre-1 F15G9.t2 mex-1 athp-1 DL2.2
rpl-14 Y106G6H.16 H01G02.11 egl-30 F02D10.t2 C33G3.12 eif-3.C clu-1 rbf-1 fkb-6 C52E4.14 apb-1 21ur-10433 W06H8.12 mcrs-1 ZK265.10 M117.12 tmbi-4 rom-4 R166.2 pde-6 C51E3.12 npp-7 rae-1 bmy-1
rpl-37.2 lst-5 T28B11.14 ndua-8 lem-2 21ur-11780 citk-1 K02F2.8 slc-25A42 Y15E3A.13 F40F11.3 ecps-1 Y57G11C.3 mev-1 atg-18 21ur-9319 Y47D3A.1 mrg-1 T27A1.1 alh-9 F39G3.3 21ur-12807 lin-5 drr-2 misc-1
R10E11.10 ncs-2 nosr-1 pph-4.1 hrpu-2 F56F3.11 C47G2.4 citk-2 txdc-9 trap-2 nhl-3 dld-1 C05D2.11 B0034.8 sls-2.1 Y15E3A.8 lido-7 tent-5 ant-1.1 rab-7 vhp-1 21ur-941 praf-3 C14F5.10 rgs-1
eelo-1 sri-5 21ur-10581 tub-2 sop-3 ZC443.3 C14A11.5 F37F2.4 F28D1.13 F21C10.3 scpl-3 R01B10.7 Y59A8B.37 Y38E10A.33 mrps-28 C45B11.8 madd-3 his-59 fdx-2 tag-65 C52E4.8 21ur-10890 unc-59 epg-7 Y119D3B.12
lig-4 F33G12.9 set-21 T06D8.11 rps-21 Y39A1A.22 sec-12 atp-2 dlk-1 K08E7.11 attf-3 Y59A8B.24 npp-12 ftt-2 Y38E10A.30 F20H11.4 nspc-17 smu-1 F39B2.14 21ur-10291 F01D4.5 E01G4.7 nos-3 nmad-1 tin-9.1
lin-40 C14F5.11 nipi-3 lin-9 elof-1 R12C12.8 Y57G11C.1135 Y67D2.2 Y49E10.34 his-31 ints-4 cnb-1 epn-1 F55G7.6 cel-1 F54D10.5 ubc-7 W06B11.9 T10B5.4 ZK678.t1 F59C12.11 pfd-4 his-37 F58G1.12 bcat-1
gldi-8 rps-19 F47G6.t1 F16A11.7 T23H2.3 Y57G11C.36 F16A11.13 wip-1 arf-6 mec-7 rpl-31 lgg-2 Y71F9AM.7 col-38 F55F3.9 nap-1 sap-140 sls-2.2 cpf-2 scpr-1 lit-1 teg-1 Y39B6A.70 F25H2.4 ucr-2.2
mys-1 sbt-1 C53C7.t2 C23H4.11 taf-5 npp-3 mir-1831 pir-2 C27C12.1 sup-39 nsf-1 W09D6.t2 aakg-5 zip-4 C26E6.16 nhr-3 C33G3.t2 rsp-1 gsa-1 K05C4.8 T06C12.16 F26F2.7 icd-1 M01H9.8 M70.5
cyc-1 C31H2.10 K07C5.13 F56F3.10 21ur-1572 ucr-1 rfc-4 mir-90 sar-1 F55A11.11 his-61 pig-1 enee-1 dnj-28 ucr-2.1 pqn-41 unc-108 zipt-9 srpa-68 mrpl-15 Y38E10A.22 F17E5.2 C31H2.6 D1046.6 cogc-3
bra-1 mir-5595 wrb-1 nhr-142 F48A11.4 C30C11.14 T26H10.4 M106.6 mrpl-55 prp-40 mrps-35 daf-16 rnf-121 C16C2.8 nhr-1 sop-2 grk-1 vps-72 Y41C4A.23 Y46G5A.18 T12B3.8 lpd-9 ciao-1 F02D10.11 Y48B6A.21
cpr-9 Y39B6A.37 hex-3 C32A3.7 F01D5.12 mrt-2 prp-8 C17C3.22 C28G1.2 21ur-13616 C56C10.15 aka-1 C47G2.6 C36B1.16 usp-39 C49A9.10 glel-1 F32D8.13 gfi-3 maco-1 mdf-2 R01H5.t1 hsp-1 C07A9.9 Y41D4A.6
sac-2 hyls-1
